Organism: Mus musculus
Source: Gene Ontology annotations
Aspect: biological process
Evidence codes: IDA direct assay; IEA electronic annotation; IGI genetic interaction; IMP mutant phenotype; ISO sequence orthology

Genes annotated directly (18):
- Slc1a1 (solute carrier family 1 (neuronal/epithelial high affinity glutamate transporter, system Xag), member 1): involved in, IMP PMID:28507136
- Ctns (cystinosis, nephropathic): acts upstream of or within, IMP PMID:17977621
- Nmur2 (neuromedin U receptor 2): acts upstream of or within, IMP PMID:17030627
- Htt (huntingtin): acts upstream of or within, IMP PMID:10778856
- Drd2 (dopamine receptor D2): acts upstream of or within, IMP PMID:10698004
- Cntnap2 (contactin associated protein-like 2): involved in, IMP PMID:29300891; IMP PMID:31391512; IMP PMID:32889171
- Oxt (oxytocin): involved in, ISO; IEA
- Hoxb8 (homeobox B8): acts upstream of or within, IMP PMID:11779477; IMP PMID:18430798
- Slitrk5 (SLIT and NTRK-like family, member 5): acts upstream of or within, IMP PMID:20418887
- Kcnq2 (potassium voltage-gated channel, subfamily Q, member 2): acts upstream of or within, IMP PMID:31283873
- Avp (arginine vasopressin): involved in, ISO; IEA
- Hprt1 (hypoxanthine phosphoribosyltransferase 1): acts upstream of or within, IGI with Aprt PMID:8485579
- Qrfp (pyroglutamylated RFamide peptide): involved in, IDA PMID:16648250
- Ppt1 (palmitoyl-protein thioesterase 1): acts upstream of or within, IMP PMID:11717424
- Aprt (adenine phosphoribosyl transferase): acts upstream of or within, IGI with Hprt1 PMID:8485579
- Drd1 (dopamine receptor D1): acts upstream of or within, IMP PMID:9749770; IMP PMID:9988094 | involved in, ISO
- Avpr1a (arginine vasopressin receptor 1A): involved in, ISO; IEA
- Ddo (D-aspartate oxidase): acts upstream of or within, IMP PMID:16525061

Shown not to apply (2):
- Aprt : acts upstream of or within, IGI with Hprt1 PMID:8894695
- Hprt1 : acts upstream of or within, IGI with Aprt PMID:8894695

GO term: grooming behavior
The specific behavior of an organism relating to grooming, cleaning and brushing to remove dirt and parasites.
Identifier: GO:0007625
Synonyms: grooming behaviour
Parent terms: is a behavior
